# endolymphatic

Organism: Homo sapiens
Source: Harmonizome dataset GeneRIF Biological Term Annotations
Set type: biological term
Association: gene-biological term associations from literature-supported statements describing functions of genes
Measurement: association by literature curation

Genes (15):
SLC9A2, AQP2, SLC1A3, SCNN1G, SLC9A3, SCNN1A, PDPN, ADD1, SCNN1B, VHL, SLC9A1, AVP, KCNJ13, TRPV4, AVPR2
